Organism: Arabidopsis thaliana
Source: miEAA, miRBase Cluster precursor

microRNAs (2):
ath-MIR826a, ath-MIR826b

microRNA set: chr4 1340479 1340614
